Organism: Homo sapiens
Source: ChEA3 tissue library, urinary
Content: genes co-expressed with the factor in samples of this tissue

Co-expressed genes (300):
EPOP, LHX2, DLX4, NKX3-2, LBX1, GEMIN4, CDX2, NKX2-5, GBX1, DMRTA2, BARHL2, PITX3, RNF40, FZD9, GRK6, GATA4, CDC25A, UBE2S, NEUROG2, CCT7, RPS2, NT5C3B, SNRPB, RFC2, RAC3,
SPINK2, MRPL12, MPP2, HAND1, HOXD13, VAX2, FEN1, COPS3, NPAS1, BRSK2, PUSL1, SYT3, TTLL12, EEF2, ZNF689, EFTUD2, C1QBP, USP39, XRCC6, RNASEH2A, RRM1, MCM2, SSRP1, FKBPL, NCAPH,
PRMT5, PPP4C, BYSL, UBE2O, ZNF768, DIRAS1, INTS14, JPH3, SENP3, ENO1, EIF4A3, CERS1, RPL8, ABT1, GTF3C5, HDHD5, DHFR, HOXC13, BIRC5, SNAP47, RDM1, MIF, NCAPD3, CDT1, CSK,
PARP1, CENPU, RANGAP1, TUBG1, DPYSL5, CDC45, RP11-251G23.2, DNAAF5, EN2, CCT3, HMX3, ENTREP3, ALYREF, CDC6, WNT10B, GLA, FARSA, FBL, RADX, GLO1, MYBL2, CHAF1A, PRC1, UBE2M, NAA10,
DEAF1, TIGD3, MCM7, MRPS34, PTF1A, NOC2L, DARS2, TRIP13, EIF3B, ASF1B, RPS2P55, CDCA5, DCTPP1, MRPL37, RP11-452G18.2, PDXP, CKB, TP73, SP9, NME1, RPA1, TCOF1, RIMS4, TMEM106C, HIRIP3,
DCLRE1B, CDKN2C, NABP2, SRP68, ADCK2, MCM6, MTHFD1, SLAIN1, DAXX, HROB, SMOC1, POP7, MLST8, MRM3, VGLL2, RPA2, SNRPA1, CILP2, PREB, RPS2P46, EIF5A, RCC1, UBL7, REEP2, RRP7A,
HPRT1, TAF5, TRAP1, C9orf40, SYNGR4, PRRT4, MAZ, CCT4, RFC5, MCM10, NCAPD2, ESS2, NME4, FTLP12, BHLHE23, YDJC, SAE1, MRM2, PRPF19, GATA6, ICMT, ZWINT, CRYGD, AGBL5, PGAM1,
POLA2, TEX36, EDC3, ARHGDIG, ERAL1, MCM3, NHP2, ATAD3A, KMT5A, PSMD3, PLK1, TIPIN, RAD54L, TOMM40, DHX30, ALKBH1, RPS2P5, TEDC2, ELOVL4, CTPS1, PCGF6, APRT, HTR6, KHSRP, HDDC3,
STIP1, RPS10, RANBP1, HDAC3, FRAT2, SIX1, ADISSP, LSM4, CSTF2, SNCB, KPNB1, MCMBP, KLHDC3, ALDOA, TPI1, NUP205, ORC1, UNG, MAP6D1, LHX8, BTBD6, EXO1, ALKBH5, FNDC10, LINC02693,
MDH2, CCDC140, LRR1, DRG1, IGKV1OR1-1, LAGE3, ACLY, PPM1G, TIMM17B, PPP5C, PA2G4, PKMYT1, PCDH19, CD2BP2, RNF187, POLR3H, SAAL1, PBK, ABCF2, TARS2, RUVBL2, GMNN, DPF1, TCP1, C19orf81,
ISL2, TK1, DDX49, CBX2, RPP25, MID1, BORA, B4GALT2, FAF1, CDK5, SAC3D1, POLD1, XTBD1, ESPL1, NME2, PPAN, NCDN, PAGR1, PAQR4, RAN, NUP133, WRAP73, PCNA, NKRF, JMJD4,
LMNB1, FANCI, RPL36A, CFC1, XRCC3, TOP3A, CKAP2, CDC23, DBNDD1, BCL2L12, UBL4A, PPA1, URAD, BARX1, CIAO1, PPIH, BOP1, KRTAP19-1, GTF3C1, RP11-573D15.1, RPL27, TICRR, ATP5MF-PTCD1, NUP188, CENPQ

Transcription factor: NKX2-8 (NK2 homeobox 8)
